diphosphate metabolic process
Mus musculus, Gene Ontology annotations

The chemical reactions and pathways involving diphosphate, the anion or salt of diphosphoric acid.

Identifier: GO:0071344
Synonyms: pyrophosphate metabolism
Parent terms: is a phosphorus metabolic process; is a oxoacid metabolic process
Aspect: biological process
Evidence codes: IDA direct assay; IEA electronic annotation; IMP mutant phenotype; ISO sequence orthology; ISS sequence or structural similarity

Genes annotated directly (5):
- Fgfr1 (fibroblast growth factor receptor 1): involved in, IDA (part of gene expression; part of cementum mineralization; occurs in cementum) PMID:31059863; IMP (part of gene expression; part of cementum mineralization; occurs in cementum) PMID:31059863
- Ppa2 (pyrophosphatase (inorganic) 2): involved in, ISS; IEA; ISO
- Enpp1 (ectonucleotide pyrophosphatase/phosphodiesterase 1): involved in, IDA (part of gene expression; part of cementum mineralization; occurs in cementum) PMID:31059863; IMP (part of gene expression; part of cementum mineralization; occurs in cementum) PMID:31059863; IMP (part of bone development) PMID:32980560
- Sp7 (Sp7 transcription factor 7): involved in, IMP (part of gene expression; part of cementum mineralization; occurs in cementum) PMID:31059863
- Ank (progressive ankylosis): involved in, IDA (part of gene expression; part of cementum mineralization; occurs in cementum) PMID:31059863; IMP (part of gene expression; part of cementum mineralization; occurs in cementum) PMID:31059863
